Organism: Mus musculus
Source: Gene Ontology annotations
Aspect: molecular function
Evidence codes: IBA biological aspect of ancestor; IDA direct assay; IEA electronic annotation; IMP mutant phenotype; ISO sequence orthology; ISS sequence or structural similarity

Genes annotated directly (8):
- Slc28a1: enables, IEA
- Slc28a2: enables, IEA; ISO
- Slc28a2b (solute carrier family 28 member 2b): enables, IEA; ISO
- Slc28a3: enables, IEA
- Slc29a1 (solute carrier family 29 (nucleoside transporters), member 1): enables, IDA PMID:11085929; IDA PMID:11179696; IMP PMID:35790189; IEA; 2 more
- Slc29a2 (solute carrier family 29 (nucleoside transporters), member 2): enables, IDA PMID:11085929; IEA; IBA; ISO
- Slc29a3 (solute carrier family 29 (nucleoside transporters), member 3): enables, IMP PMID:22174130; IEA; ISS; IBA; 1 more
- Slc29a4 (solute carrier family 29 (nucleoside transporters), member 4): enables, IEA

Further genes annotated to more specific terms (3):
- Slc25a26 (solute carrier family 25 (mitochondrial carrier, phosphate carrier), member 26)
- Slc22a2 (solute carrier family 22 (organic cation transporter), member 2)
- Slc22a1 (solute carrier family 22 (organic cation transporter), member 1)

GO term: nucleoside transmembrane transporter activity
Enables the transfer of a nucleoside, a nucleobase linked to either beta-D-ribofuranose (ribonucleoside) or 2-deoxy-beta-D-ribofuranose, (a deoxyribonucleotide) from one side of a membrane to the other.
Identifier: GO:0005337
Parent terms: is a nucleobase-containing compound transmembrane transporter activity; is a carbohydrate derivative transmembrane transporter activity
Child terms with annotated genes: nucleoside:sodium symporter activity (5); purine nucleoside transmembrane transporter activity (5); pyrimidine nucleoside transmembrane transporter activity (9)
